intraciliary transport particle A binding
Xenopus tropicalis, Gene Ontology annotations

Binding to an intraciliary transport particle A (IFT A) complex.

Identifier: GO:0120160
Synonyms: intraciliary transport complex A binding; intraflagellar transport complex A binding; intraflagellar transport particle A binding
Parent terms: is a protein-containing complex binding
Aspect: molecular function
Evidence codes: IBA biological aspect of ancestor

Genes annotated directly (1):
- iftap (intraflagellar transport associated protein): enables, IBA
